Organism: Homo sapiens
Source: Harmonizome dataset GO Biological Process Annotations 2025
Set type: biological process
Association: gene-biological process associations from curated gene annotations
Measurement: association by literature curation

Genes (55):
BRD4 CCNK CCNT1 CCNT2 CDC73 CDK12 CDK13 CDK9 EAPP ELL ELL2 ELL3 ERCC6 HMGN1 KAT7 LDB2 LEO1 MBD4 MED10 MED11 MED14 MED15 MED16 MED17 MED18
MED19 MED20 MED21 MED22 MED23 MED24 MED25 MED26 MED27 MED28 MED29 MED30 MED31 MED4 MED6 MED7 MED8 MED9 NCBP1 NCBP2 PARP1 PWWP2A PWWP2B SCAF8 SUPT16H
SUPT4H1 SUPT5H SUPT6H TCERG1 ZMYND8

Set: positive regulation of DNA-templated transcription, elongation
Any process that activates or increases the frequency, rate or extent of transcription elongation, the extension of an RNA molecule after transcription initiation and promoter clearance by the addition of ribonucleotides catalyzed by a DNA-dependent RNA polymerase. (Gene Ontology, GO_0032786)
Link: http://amigo.geneontology.org/amigo/term/GO:0032786
